# Infection

Organism: Homo sapiens
Source: Harmonizome dataset CTD Gene-Disease Associations
Set type: disease
Association: gene-disease associations by manual literature curation
Measurement: association by literature curation

The state of being infected such as from the introduction of a foreign agent such as serum, vaccine, antigenic substance or organism. (Experimental Factor Ontology, EFO_0000544)

Genes (53):
- CRP (C-reactive protein)
- POMC (proopiomelanocortin)
- TNF (tumor necrosis factor)
- MBL2 (mannose binding lectin 2)
- PEPD (peptidase D)
- BCL2 (BCL2 apoptosis regulator)
- CDKN1A (cyclin dependent kinase inhibitor 1A)
- ABCC2 (ATP binding cassette subfamily C member 2)
- TP53 (tumor protein p53)
- FAS (Fas cell surface death receptor)
- ABCB1 (ATP binding cassette subfamily B member 1)
- IL4 (interleukin 4)
- CASP8 (caspase 8)
- BAX (BCL2 associated X, apoptosis regulator)
- TNFRSF10B (TNF receptor superfamily member 10b)
- CASP3 (caspase 3)
- TYMS (thymidylate synthetase)
- H2AX (H2A.X variant histone)
- ABCC3 (ATP binding cassette subfamily C member 3)
- AKT1 (AKT serine/threonine kinase 1)
- BIRC5 (baculoviral IAP repeat containing 5)
- ERBB2 (erb-b2 receptor tyrosine kinase 2)
- PARP1 (poly(ADP-ribose) polymerase 1)
- CAT (catalase)
- TOP2A (DNA topoisomerase II alpha)
- IL6 (interleukin 6)
- ABCG2 (ATP binding cassette subfamily G member 2 (JR blood group))
- VEGFA (vascular endothelial growth factor A)
- JUN (Jun proto-oncogene, AP-1 transcription factor subunit)
- SOD2 (superoxide dismutase 2)
- BID (BH3 interacting domain death agonist)
- IL1B (interleukin 1 beta)
- FOXO1 (forkhead box O1)
- CASP9 (caspase 9)
- CXCL8 (C-X-C motif chemokine ligand 8)
- CASP2 (caspase 2)
- CDKN1B (cyclin dependent kinase inhibitor 1B)
- VCAM1 (vascular cell adhesion molecule 1)
- BCL2L1 (BCL2 like 1)
- HIF1A (hypoxia inducible factor 1 subunit alpha)
- MAPK1 (mitogen-activated protein kinase 1)
- CYP3A4 (cytochrome P450 family 3 subfamily A member 4)
- ABCC1 (ATP binding cassette subfamily C member 1 (ABCC1 blood group))
- MTOR (mechanistic target of rapamycin kinase)
- RELA (RELA proto-oncogene, NF-kB subunit)
- MBP (myelin basic protein)
- NR3C1 (nuclear receptor subfamily 3 group C member 1)
- CYP27B1 (cytochrome P450 family 27 subfamily B member 1)
- MCL1 (MCL1 apoptosis regulator, BCL2 family member)
- GSTP1 (glutathione S-transferase pi 1)
- TFPI2 (tissue factor pathway inhibitor 2)
- GSTM1 (glutathione S-transferase mu 1)
- MAPK3 (mitogen-activated protein kinase 3)

Link: http://ctdbase.org/detail.go?type=disease&acc=MESH:D007239
